GOBP_ALCOHOL_BIOSYNTHETIC_PROCESS
Homo sapiens, MSigDB 2026.2.Hs, GO biological process

alcohol biosynthetic process

Exact source: GO:0046165

Members (139):
- TPK1 (thiamin pyrophosphokinase 1)
- P2RY1 (purinergic receptor P2Y1)
- INSIG1 (insulin induced gene 1)
- ADCYAP1R1 (ADCYAP receptor type I)
- FGF1 (fibroblast growth factor 1)
- BMP5 (bone morphogenetic protein 5)
- G6PD (glucose-6-phosphate dehydrogenase)
- MIR342 (microRNA 342)
- ASAH1 (N-acylsphingosine amidohydrolase 1)
- ARV1 (ARV1 fatty acid homeostasis modulator)
- HMGCS1 (3-hydroxy-3-methylglutaryl-CoA synthase 1)
- DHFRP1 (dihydrofolate reductase pseudogene 1)
- PRKAA1 (protein kinase AMP-activated catalytic subunit alpha 1)
- MIR98 (microRNA 98)
- ISYNA1 (inositol-3-phosphate synthase 1)
- SNCA (synuclein alpha)
- DKK3 (dickkopf Wnt signaling pathway inhibitor 3)
- CLCN2 (chloride voltage-gated channel 2)
- CD244 (CD244 molecule)
- ABCG4 (ATP binding cassette subfamily G member 4)
- ASAH2 (N-acylsphingosine amidohydrolase 2)
- AVPR1B (arginine vasopressin receptor 1B)
- ERLIN2 (ER lipid raft associated 2)
- LBR (lamin B receptor)
- PGP (phosphoglycolate phosphatase)
- PPIP5K1 (diphosphoinositol pentakisphosphate kinase 1)
- HSD17B7 (hydroxysteroid 17-beta dehydrogenase 7)
- PRKACA (protein kinase cAMP-activated catalytic subunit alpha)
- GPER1 (G protein-coupled estrogen receptor 1)
- DAB2 (DAB adaptor protein 2)
- MIR185 (microRNA 185)
- BMP2 (bone morphogenetic protein 2)
- NSDHL (NAD(P) dependent 3-beta-hydroxysteroid dehydrogenase NSDHL)
- SPR (sepiapterin reductase)
- PLPP6 (phospholipid phosphatase 6)
- DGKQ (diacylglycerol kinase theta)
- NTSR1 (neurotensin receptor 1)
- SPTLC2 (serine palmitoyltransferase long chain base subunit 2)
- DHCR24 (24-dehydrocholesterol reductase)
- QKI (QKI, KH domain containing RNA binding)
- LPCAT3 (lysophosphatidylcholine acyltransferase 3)
- SPTLC1 (serine palmitoyltransferase long chain base subunit 1)
- SPHK2 (sphingosine kinase 2)
- MIR182 (microRNA 182)
- SREBF1 (sterol regulatory element binding transcription factor 1)
- GCH1 (GTP cyclohydrolase 1)
- INSIG2 (insulin induced gene 2)
- SPTSSB (serine palmitoyltransferase small subunit B)
- DHFR (dihydrofolate reductase)
- H6PD (hexose-6-phosphate dehydrogenase/glucose 1-dehydrogenase)
- CYP21A2 (cytochrome P450 family 21 subfamily A member 2)
- PCK1 (phosphoenolpyruvate carboxykinase 1)
- IPPK (inositol-pentakisphosphate 2-kinase)
- BMP6 (bone morphogenetic protein 6)
- ITPKB (inositol-trisphosphate 3-kinase B)
- IP6K1 (inositol hexakisphosphate kinase 1)
- MARCHF6 (membrane associated ring-CH-type finger 6)
- CES1 (carboxylesterase 1)
- GBA1 (glucosylceramidase beta 1)
- CYP17A1 (cytochrome P450 family 17 subfamily A member 1)
- CYP51A1 (cytochrome P450 family 51 subfamily A member 1)
- IDI1 (isopentenyl-diphosphate delta isomerase 1)
- MAPK1 (mitogen-activated protein kinase 1)
- QDPR (quinoid dihydropteridine reductase)
- LSS (lanosterol synthase)
- AGK (acylglycerol kinase)
- IPMK (inositol polyphosphate multikinase)
- KPNB1 (karyopherin subunit beta 1)
- REST (RE1 silencing transcription factor)
- GOT1 (glutamic-oxaloacetic transaminase 1)
- IP6K3 (inositol hexakisphosphate kinase 3)
- NPC1L1 (NPC1 like intracellular cholesterol transporter 1)
- SC5D (sterol-C5-desaturase)
- CHLSN (cholesin)
- GPR146 (G protein-coupled receptor 146)
- CYP27A1 (cytochrome P450 family 27 subfamily A member 1)
- ACER2 (alkaline ceramidase 2)
- LEP (leptin)
- SPHK1 (sphingosine kinase 1)
- MSMO1 (methylsterol monooxygenase 1)
- ABCA2 (ATP binding cassette subfamily A member 2)
- CYP2R1 (cytochrome P450 family 2 subfamily R member 1)
- ACER3 (alkaline ceramidase 3)
- CYP11B2 (cytochrome P450 family 11 subfamily B member 2)
- PTH (parathyroid hormone)
- SQLE (squalene epoxidase)
- AQP8 (aquaporin 8)
- IMPA2 (inositol monophosphatase 2)
- ERLIN1 (ER lipid raft associated 1)
- CYP27B1 (cytochrome P450 family 27 subfamily B member 1)
- MVD (mevalonate diphosphate decarboxylase)
- APOE (apolipoprotein E)
- TM7SF2 (transmembrane 7 superfamily member 2)
- PCBD2 (pterin-4 alpha-carbinolamine dehydratase 2)
- PMVK (phosphomevalonate kinase)
- MBTPS2 (membrane bound transcription factor peptidase, site 2)
- SEC14L2 (SEC14 like lipid binding 2)
- SPTSSA (serine palmitoyltransferase small subunit A)
- PAQR3 (progestin and adipoQ receptor family member 3)
- MIR548P (microRNA 548p)
- ACAA2 (acetyl-CoA acyltransferase 2)
- IP6K2 (inositol hexakisphosphate kinase 2)
- SCP2 (sterol carrier protein 2)
- CH25H (cholesterol 25-hydroxylase)
- LHCGR (luteinizing hormone/choriogonadotropin receptor)
- CYP7A1 (cytochrome P450 family 7 subfamily A member 1)
- PARK7 (Parkinsonism associated deglycase)
- MIR30C1 (microRNA 30c-1)
- ACER1 (alkaline ceramidase 1)
- GNAI1 (G protein subunit alpha i1)
- CYP11B1 (cytochrome P450 family 11 subfamily B member 1)
- PTS (6-pyruvoyltetrahydropterin synthase)
- IMPA1 (inositol monophosphatase 1)
- SREBF2 (sterol regulatory element binding transcription factor 2)
- DHCR7 (7-dehydrocholesterol reductase)
- FDPS (farnesyl diphosphate synthase)
- ASAH2B (N-acylsphingosine amidohydrolase 2B)
- PPIP5K2 (diphosphoinositol pentakisphosphate kinase 2)
- SPTLC3 (serine palmitoyltransferase long chain base subunit 3)
- WNT4 (Wnt family member 4)
- PCBD1 (pterin-4 alpha-carbinolamine dehydratase 1)
- PLEK (pleckstrin)
- MBTPS1 (membrane bound transcription factor peptidase, site 1)
- CYP24A1 (cytochrome P450 family 24 subfamily A member 1)
- P2RY6 (pyrimidinergic receptor P2Y6)
- CACNA1H (calcium voltage-gated channel subunit alpha1 H)
- SCAP (SREBF chaperone)
- DHDDS (dehydrodolichyl diphosphate synthase subunit)
- PTH1R (parathyroid hormone 1 receptor)
- HMGCR (3-hydroxy-3-methylglutaryl-CoA reductase)
- EBP (EBP cholestenol delta-isomerase)
- FDFT1 (farnesyl-diphosphate farnesyltransferase 1)
- ACLY (ATP citrate lyase)
- MVK (mevalonate kinase)
- CYP3A4 (cytochrome P450 family 3 subfamily A member 4)
- MIR96 (microRNA 96)
- ITPKA (inositol-trisphosphate 3-kinase A)
- ITPKC (inositol-trisphosphate 3-kinase C)
- ABCG1 (ATP binding cassette subfamily G member 1)
